Organism: Homo sapiens
Source: MSigDB 2026.2.Hs, KEGG legacy pathways

Members (35):
BAX, C1QA, C1QB, C1QC, C5, C6, C7, C8A, C8B, C8G, C9, CCL5, EGR1, ELK1, FYN, HSPA1A, HSPA5, IL1A, IL1B, IL6, LAMC1, MAP2K1, MAP2K2, MAPK1, MAPK3,
NCAM1, NCAM2, NOTCH1, PRKACA, PRKACB, PRKACG, PRKX, PRNP, SOD1, STIP1

Gene list: KEGG_PRION_DISEASES
Prion diseases. Prion diseases, also termed transmissible spongiform encephalopathies (TSEs), are a group of fatal neurodegenerative diseases that affect humans and a number of other animal species. The etiology of these diseases is thought to be associated with the conversion of a normal protein, PrPC, into an infectious, pathogenic form, PrPSc. The conversion is induced by prion infections (for example, variant Creutzfeldt-Jakob disease (vCJD), iatrogenic CJD, Kuru), mutations (familial CJD, Gerstmann-Straussler-Scheinker syndrome, fatal familial insomnia (FFI)) or unknown factors (sporadic CJD (sCJD)), and is thought to occur after PrPC has reached the plasma membrane or is re-internalized for degradation. The PrPSc form shows greater protease resistance than PrPC and accumulates in affected individuals, often in the form of extracellular plaques. Pathways that may lead to neuronal death comprise oxidative stress, regulated activation of complement, ubiquitin-proteasome and endosomal-lysosomal systems, synaptic alterations and dendritic atrophy, corticosteroid response, and endoplasmic reticulum stress. In addition, the conformational transition could lead to the lost of a beneficial activity of the natively folded protein, PrPC.
Exact source: hsa05020
